METHYLBENZETHONIUM CHLORIDE
Homo sapiens, DGIdb

Targets (6):
- RAD52 (RAD52 DNA repair protein): DTC
- USP1 (ubiquitin specific peptidase 1): DTC
- TP53 (tumor protein p53): DTC
- APAF1 (apoptotic peptidase activating factor 1): DTC
- HSP90AA1 (heat shock protein 90 alpha family class A member 1): DTC
- UBE2N (ubiquitin conjugating enzyme E2 N): DTC
